Organism: Homo sapiens
Source: Harmonizome dataset JASPAR Predicted Human Transcription Factor Targets 2025
Set type: transcription factor
Association: target gene-transcription factor associations predicted using known transcription factor binding site motifs
Measurement: association by computational motif search

Genes (1922):
H4C15, H3C7, PTP4A1, H2BC4, VAPB, TCEAL6, CLEC1B, PMEL, GSTO1, REG4, CALM1, IFI16, PCDHGA5, BPNT1, PCDHA2, EYS, MMP12, LRP12, ZIM3, TRIM64, ADH7, STEAP2, ZNF705A, GOLGA1, CRYAB,
IRF1, FOLR3, OR10A7, HEATR1, SULT1C4, TSHB, FDCSP, NCKAP5, PNKD, F9, STOML3, ACVR1B, BUB1B-PAK6, CDC73, MSTN, GPR65, CPAMD8, OR4B1, SPATA17, CENPVL1, CHAC2, NMUR2, GALP, CDH19, SCN3A,
HEPACAM2, CCDC82, JRKL, CASD1, MAGED2, DUT, LIPI, AMY2B, NOX3, WWTR1, EVI5, PAX5, DSPP, MBL2, GAPT, TAAR6, PFKM, TYRP1, REXO2, LILRB1, CDY2A, GJA9, SLCO1B1, FAM25G, OPN1MW3,
TMEM165, GNAT3, GIMAP6, TNFSF18, MAP1LC3C, MRPL4, PGAP6, IYD, OR2A5, SOS1, SCN1A, SUGCT, CAMSAP3, ZSWIM4, HVCN1, BCHE, TMEM207, PNISR, LRRK2, TMEM258, FEN1, SLC39A13-AS1, TTC21B, LRRC4C, BAAT,
OR4P4, RIPOR2, CYYR1, FAM229B, IFNA16, TAS2R16, ANTXR2, SLAMF7, CHRNA6, TCEANC, KLHL20, CYP4Z1, BPIFB4, DDX59-AS1, RGS1, RGS18, OR56A5, TMPRSS11D, ZNF674, ACMSD, YIPF6, ST6GALNAC3, AGAP9, EFCAB13, PFDN4,
OR5M1, GDI2, KRTAP3-2, STRIT1, CRIPTO3, METAP2, RND3, EXOC6, OR8J1, MNDA, TRIM23, TAS2R40, COPS2, SERPINE3, SMARCA2, KCTD3, PITRM1, PTPRC, ANKRD49, MRE11, SEPTIN7, UGT3A1, CEP63, DTNA, IMPG1,
PLRG1, SYCP2L, DEFA4, LRTOMT, LRRC51, HYLS1, CYP7A1, GNPDA1, SSR3, MYRIP, FGB, CUBN, EPC1, CNGB3, RPAIN, GPATCH2, PCDHA10, CSDE1, PCDHA5, TDRD3, CDRT15L2, CNOT10, OR8U1, OR6C3, KRTAP2-2,
CLDN10, CDY1, ZPBP, NDRG1, LMO3, ANGPTL1, STK24, RGS21, GFRAL, ZBTB38, NIPSNAP3A, VSNL1, TLR1, CD2, PMPCB, IL17D, TENT2, FAM114A1, MPZ, AGXT, DRC8, OR5A2, AIFM2, NAGK, GJB3,
PSMD14, CHUK, OR11H7, OR14C36, NHLH2, NUMA1, GNAO1, DDX49, EXTL3, EPCAM, SLC19A1, SRP14, TMPRSS11A, OR8H3, SH3BGRL, PCDHA8, TSPAN7, CTNNB1, SPANXA2, SEMG2, RNF43, PARP11, PSMA7, KRTAP12-3, DCAF8L2,
GPR82, OR8J3, EID2B, CUL1, USP30, A1CF, AGTR2, PRR23D2, FASTKD3, CD200, LRRN3, ZMYND11, LOC105378220, PCDHA11, TIGAR, WTAP, SLC13A1, OR52E8, FAM13B, ZNF268, KLRC4, SLF1, ARTN, KCMF1, KRTAP5-2,
OR4C12, EIF3C, OPRM1, CALHM5, LRRC39, THG1L, KIAA0408, ANKRD12, CCDC190, WFDC11, GPR45, RICTOR, PPP4R4, GC, S100PBP, CPNE1, DEF8, INTS2, ATXN1L, IFNA7, ATAD2, CDK1, SPRY3, GULP1, CP,
NPRL3, PLIN1, KRTAP2-3, STX7, KLK14, ERGIC2, KRTAP11-1, ZNRF1, INSIG1, H2AC11, ZNF670, TVP23C-CDRT4, OR2A7, BTN3A3, RADX, MBTPS1, GALNT5, SH3BGRL2, NUTM2B, NUTM2A, CYP4A22, H4C7, BMPER, VEPH1, AASDHPPT,
DECR1, FETUB, KRT1, TLCD5, TCHHL1, ITLN1, BASP1, NUP133, CLVS1, NUTM2G, SUCO, NPVF, SUMF1, PRPF18, PLXDC2, KLRK1, KRTAP19-4, DNAJC16, CASP9, ALG10B, SLC11A1, ICE1, CCL23, SLC25A46, ABCA8,
SPX, LRRTM4, OCLN, PSKH2, RIMKLB, OR4N4, OR4N4C, TMEM209, HMGCR, OR10AG1, DDR1, NLGN4Y, OR4K13, HOXC12, MAPK7, EIPR1, TET2, KCNJ8, UGT2A1, MRAS, PLIN2, MOV10, POU5F1B, SMIM8, PARP9,
SLCO1A2, HEATR9, HIGD1B, TRIM16, CLRN1, OGFOD2, CRISP1, FAM174B, RPP30, USP45, ZNG1E, MAPRE2, JAM3, OR10J1, ADA2, TBC1D17, GUCY2F, BLOC1S4, INMT, ANXA10, PLXNA4, GLRX5, GABRR3, KRTAP9-6, KIT,
CENPC, OR2T7, IDS, KANSL1, IFNA10, ZNF883, CRISP3, ASAH2, PCDHB9, GPRC6A, SLCO1C1, DBF4, SELE, SLC38A3, SERPINB5, FRMD6, SNURF, OR5D3, PPP3CA, NCAPG, KRTAP22-2, EHHADH, RDM1, ACOD1, HSF2,
CILK1, KLF17, WASF2, SPINK7, ENTHD1, CHTOP, OR2M7, TPO, FAM156A, OR5B17, KRTAP9-2, UFL1, SPRR2E, MYCBP2, OR5T2, OR4N2, CYP2E1, PACRG, LAMB4, SLC16A4, CSNK2A2IP, AMPD2, FHIP2B, TBP, PDE7B,
CCDC125, DUSP11, CSN1S1, OR5H6, PTPMT1, BAZ2A, ICOS, PMF1-BGLAP, CPE, AGPAT5, RBM27, DCLRE1B, KIF27, NUPR1, MAP3K19, OPN3, TTC33, STARD5, ZSWIM8, ARHGAP11B, ZBTB10, NPIPB6, ARHGAP11A-SCG5, TJAP1, KRTAP9-9,
OMD, NOS1AP, UGT2B28, SLC22A1, ANKUB1, ARID5B, TRAPPC12, CDKN1B, OR2T6, TRIM24, SCGB1D1, COBLL1, CLEC1A, CEP55, EVI2A, ZNF136, DHX38, PEX5, CR2, RTN4IP1, ZBTB40, PCDHA6, CCR5, OR10G7, TSPAN19,
LRRIQ1, OR2G6, SPANXB1, FAM204A, MAP3K13, TARBP2, DDAH1, ZAR1, MGAT4C, ASNS, ADGRF1, PYHIN1, GPR149, PM20D2, MYPN, MACIR, MED20, CASR, SYVN1, NOX1, TANK, WASHC3, SPMIP2, HLA-DOB, MCF2,
SCLT1, MMP27, RBM19, PCDHGB2, NAE1, KDM2B, ZNF334, MKRN3, FMO4, CFAP47, GEMIN2, UFC1, OR4L1, SSBP1, GTF2I, AFF1, SPTLC3, ST18, UBE2B, CDKL3, FIS1, IL9R, PDHA2, COL28A1, CPB2,
SND1, ZNF483, SH3RF2, LPO, ZNF554, SGMS2, MS4A12, HADH, MECR, DGKB, TLR6, CTAGE15, LXN, TFEC, CRTAM, TAF13, SGK3, OR7D4, CWC27, OR2L5, YPEL1, HLA-DQB2, OTOP3, WDR26, EIF1AY,
UNC13B, HTATSF1, SPDYE18, OR5D14, LINC02762, FSHB, FGFBP2, PFN2, CFH, KRTAP10-11, PROC, POLG2, PRICKLE1, LHCGR, KLRF1, PTRH2, PIK3C2G, MYH8, IGSF23, FBXL22, CD3E, TNFSF15, LYRM1, OR2T5, ZSCAN26,
OR13C4, OVGP1, DSCAM, METTL14, OR4F6, P2RY13, ARHGAP28, OR5AK2, ARL13A, AKR1B10, HABP2, COPE, MARK1, COL17A1, ZNF217, TAS2R8, RBSN, VRK1, CDKN2B, JARID2, PPY, HLA-DOA, RNF148, IFNA6, RBMXL2,
TTC5, TIPARP, PPIAP39, TMPRSS11F, SRGAP1, TUBGCP5, MBD3L5, CEP15, PHOX2B, IFNA1, ANGPTL7, POC5, UXT, ZNF485, MMS22L, PARP8, CD4, LY6E, METTL17, OR4F17, CD163, CLEC4E, OR2M3, MAP2K5, PRH2,
CCDC186, OR51T1, MAP1B, SKA1, OR2M2, BDKRB2, KLRC4-KLRK1, A4GNT, IRAK1BP1, LY6S-AS1, ABCB4, NEDD9, ZNF561, FGA, TTK, CPPED1, GRXCR2, ODAM, ZNF800, SRY, MINDY1, PRUNE1, LYPD4, DMRTC2, TAS2R19,
KRT20, IFNA17, PRKD1, PLA2G4A, OR52E2, MLLT10, GTF2H1, UGT2B11, HPS5, CHMP7, WDR3, GPR34, ATIC, LCE1B, ABCG2, PPIAL4E, DNAH6, TMEM128, SPDL1, KCNJ1, NMI, ZFAND1, FGD3, C2CD4A, GTPBP8,
SCN2A, TSPAN18, PXDNL, PDPK1, DNAJC15, RPL15, SCYGR3, CGN, CAPN1, MARCHF5, NSRP1, SP140L, E4F1, ARL17B, CABS1, VGLL1, EIF4EBP2, MIER3, RUNX2, PDP2, SYNE2, IFNA8, ZNF484, OR2F2, MYO1H,
NDUFA5, IFT172, BNIP1, CARD18, CLDN2, ZSCAN9, DIPK1A, PKN2, LHFPL7, FAM43A, IL36R, SMIM30, REDIC1, FPGT-TNNI3K, YJU2B, IFNA14, SELENOP, SP100, DIDO1, COX4I1, PPEF2, SNX27, CHGA, PALS1, UBE2Z,
ZSWIM5, KCNC2, HTN1, ZNF577, TRIM6-TRIM34, TMEM212, TMOD1, CCR2, GLB1L3, CXCL5, ARHGEF10, CLDN18, KRTAP5-7, IGSF8, MBIP, DDX3X, MOB4, MC3R, THEM5, OR5M11, CUTC, OR5D18, CMSS1, MAPKAP1, YIPF4,
TMEM41B, EXOSC2, CHP2, IFNA21, RPS27L, SCYGR8, GHRL, ABHD12B, TCEANC2, CXXC4, AARS2, PTGER2, COLEC12, SREK1IP1, MSR1, SCN9A, MED23, ENPP3, P2RY10, IRGM, AMBRA1, OR5B12, TAFA2, PRELID2, DAPP1,
RHBDL2, MTF2, POPDC3, TMEM98, TKFC, DCPS, EPHB1, ARMCX5-GPRASP2, RAPGEF4, RSAD2, HSFX3, OPALIN, SMIM17, KIF14, ABCA6, CENPN, OBI1, CCL16, SERPINA9, SCYGR4, CITED2, ADRA1A, MAGOHB, BTC, STEAP1,
SLCO1B3-SLCO1B7, SPDYA, WWOX, CRADD, TERB2, LSAMP, DHRS7, FNDC3B, HINFP, SWT1, OOSP4B, VTA1, GPR42, MBTPS2, KIAA0232, STX19, SIKE1, ZSCAN5A, EHF, LIG4, HEPN1, ABHD13, ZNF532, LHX9, S100A9,
AKR1C4, HELT, CDX4, SLC35G1, VANGL1, PERP, TOR1AIP1, CCNC, VIM, FBXL4, MMP26, TYRO3, SEMA3A, ASDURF, REPIN1, DYDC1, PRKG2, CARD6, PHC1, CA3, B4GALT3, YJU2, GATB, FAM167A, SCYGR2,
DDX39B, HSPA4L, EMP1, ADH1C, SPDYE3, UGT2B7, OR4D11, TMPRSS15, LEMD3, CLCA1, SNX13, GPNMB, PABIR3, KIAA1210, MYADM, KRTAP9-1, ABCE1, MPG, NUDT13, TMEM260, CCNP, DAPK1, FYB2, PCNA, H3-5,
EPG5, TRIM26, OR2H1, ABI3BP, DEGS1, DIAPH1, HBD, AGFG1, OR2L13, PHF8, TOX4, ADAM21, SYNJ2BP, SYNJ2BP-COX16, ACVR2A, LCOR, EXO1, NOTCH2, HLA-DQA2, SNX31, SPACA1, WASH8P, SLFNL1, CTSK, RAB9A,
PKHD1, ACSL5, CATSPERB, FEM1C, DUT-AS1, ITGA1, PELO, ANXA1, ASB18, C1D, OR5H1, CAVIN4, NREP, MOGAT3, RXFP1, ZMAT4, PHF13, VN1R1, KCNN4, RHOJ, UTP4, KLHL4, KRTAP20-2, OR5V1, FTSJ1,
SAMD3, CARHSP1, TMEM200A, GJE1, MYL1, ZNF451, NSF, KLHDC1, RPE65, ZFYVE1, TMLHE, IFT88, SLC7A3, TRAPPC6B, TM9SF4, ARRDC4, ABLIM3, ACP2, OR2D3, CCDC70, DHTKD1, GIMAP2, FAM47E-STBD1, RHBDD1, ZNF331,
CTBP2, TRAPPC8, NUTM2D, GARIN6, DCTN6, KRTAP9-4, KRTAP9-7, DEFB126, MED25, SF3B1, SPINK8, PRKAR2B, GLRX2, TGM3, MRO, SMARCC1, APOL5, FOXG1, MYLK4, KLHL41, SPANXN3, TBPL2, TMEM52B, SLAIN1, MLNR,
CR1, TDRD15, HECTD2, ZNF880, KCND2, CFAP119, TAGLN3, KIFBP, SPRYD3, KISS1, RPGRIP1L, TRAM1L1, BARD1, SNX8, COASY, OR5M3, PLAC8, SERPINB11, HCAR3, FKBP1C, MRPL10, LRRC46, KIF5A, HMHB1, SNCAIP,
LARP7, ZGRF1, PDE6C, CT83, HLA-DRB5, OR6P1, LPAR4, B3GALT2, MAGEA9, TMEM94, ZNF33B, UBE2D1, OR51A7, OR5AC2, MYC, ETV5, SH3BP5, OR4M2B, CFC1, KRR1, BPIFB1, PCDHGB7, KCNK10, SMR3B, TMPRSS13,
IFNG, CFLAR, NPIPB7, NT5M, OR6C76, NXPE1, FAM186A, KRTAP9-8, GRM3, HOMEZ, TRIB3, OR10X1, PDSS2, LRRC49, TMEM25, STYK1, ARHGEF26, TMED6, POLR3G, DPH5, MS4A3, HRNR, TSC22D2, RPL27, GNE,
SMARCAD1, ZFY, GLYAT, CWH43, GXYLT1, ZNF407, OR4E2, CLEC4G, FAAH2, C1S, TRIM73, PDS5B, RNASE8, TRIM54, IKZF3, OR2C3, ITM2C, UBAP1L, ARHGAP15, ADD3, CASQ2, CARD8, OR13D1, OR13H1, SIAH1,
TGDS, GSTA2, SLC39A10, RBBP5, PIK3CA, ABCA9, DPT, LSM6, ACOT13, TDP2, NARS2, C1QBP, RB1CC1, C1QTNF3, FAM171B, THYN1, ACAD8, CHST12, S100A13, LARP1B, SCN8A, NDUFV2, DNAJC8, RLN1, RLN2,
GKN2, KIF6, NMNAT2, OR1R1, ARL14, STX8, PAX9, CFAP52, SYT10, JPT1, SAMSN1, MRPL49, ABCA10, CLCN3, ASF1A, FAU, CCDC198, SIAH3, DNALI1, RAD23B, AP1AR, SPATA7, SIN3B, MRPS14, CNOT2,
SERPINA7, RPL21, HDAC8, SELPLG, BCAS2, FKBP7, PARD3, RNF207, TRIM43B, QRSL1, SLC2A12, OR4C5, EXO5, AMY1B, EIF2S3B, NIPAL2, ACSM3, IFT27, BRIP1, CYLC1, CAPZA2, SESN2, BTNL9, KRTAP19-1, PPP1R3A,
NXPE4, ARHGAP19, H2BC17, MAPK6, ITGBL1, FAM47B, PIK3C2B, OR5K2, GPR150, OR2W1, SMIM31, IMMP2L, UTRN, TTLL3, RFESD, FAR1, ANO7, CALHM4, OR52K1, TRIM22, PF4V1, FCGR1A, ANAPC16, H2AC4, OR8U3,
ARHGEF6, CLEC4M, FADS2, TOP2A, BYSL, PDCD6IP, SLC26A4, SETDB1, MYH4, PTHLH, ZNF550, IFIT2, PNPLA7, MAGED1, OCRL, SNRNP48, PRKAA1, ZNF502, SMIM23, BRD2, POTEB, SLC16A1, MYT1L, NCSTN, FAM124A,
THEMIS, DNAH8, MIGA1, SLC17A3, PATL2, NUP155, RRH, B2M, ATP6V0B, PHEX, RAB12, CD19, EQTN, KRTDAP, PYDC2, C3, OPRPN, PRAMEF18, CALM2, OR1S1, SERPINI2, UBE3C, SNX12, ZNF613, CLDN8,
ARHGEF33, OR2L3, DZIP3, CABLES1, CIP2A, FAM237B, OR5H14, PCDHGB6, CD84, FAM110A, OR5F1, DIRAS3, RESF1, EED, AARD, NUDT19, ABCB11, ERCC8, NDUFAF2, OR4F29, OR4F21, ATRX, UBL7, SLC7A6OS, MED12,
PRMT7, OR4F16, DIPK2A, PYDC5, OR6C70, ZNF567, NIPAL3, PRDM9, SPANXN4, PRSS58, KLRD1, SLC5A2, PSMD1, ACSM6, A2M, WDPCP, ABCB1, PCDHGA2, RBM12B, ZFYVE16, METTL21C, TRIM42, MBNL1, DEFB132, AOAH,
CEP350, IL10RB, FANCC, CCDC179, ALPK1, LDLR, AASDH, MGST1, PATE3, OR1L4, CHAMP1, MYH13, CLDN20, SLC18A1, NMBR, CLEC2A, SNRNP27, ZNF98, PRRG4, TGFBRAP1, CDC7, SLC38A6, FYCO1, FUZ, HYAL4,
TRMT5, SPPL2A, CUL4B, RNPEP, PCNP, SPANXN1, OR52J3, LONRF3, COPG1, FAM162A, CEBPZOS, LYZ, TXNIP, CRYGS, TMPRSS11B, ZNF852, INSYN2B, RPS6KA6, XCL2, ERLEC1, SPON1, GPR15, AZIN2, CSNK2B, RAB33B,
SPIRE2, UCHL1, RPL14, VSTM1, TAS2R20, KIR2DS2, SYTL5, TRIQK, ST3GAL3, FMC1-LUC7L2, CPB1, GBA3, FABP4, LRRC37A3, XG, CEP295NL, TPST2, SOX4, H2BW2, FAM114A2, MFAP3, SAP30, HMGCS2, POSTN, CCAR1,
ANXA13, GASK1A, LYPD5, ASCL3, HIPK1, USF1, NBPF19, CAPNS2, GJA1, SLC1A7, CD163L1, SLC17A4, MRGPRX2, ADAM18, DMRTA1, NOX5, RRAGB, MTMR2, HELQ, MRPS18C, AQP3, GRINA, PTPRZ1, PHB2, TARP,
LIX1, CWF19L2, H2AC20, SLC17A8, GTF2A1, TAX1BP1, OR2L8, HNF1A, RBM28, SKAP1, SLC25A40, DEUP1, DORIP1, DYNC1I2, KIFC1, FAM168B, PRKG1, AEN, CENPF, ZNF99, MDFIC2, CDC42SE2, MSANTD3-TMEFF1, BTN3A2, NELL2,
SEMA3C, RNF183, CTSC, NAA15, TUBB8, COQ10B, NAA50, ATP6V1A, OR51M1, RAB6D, FHAD1, RNF24, CSTPP1, BRDT, GPD2, RDH16, GSTM1, PHRF1, RAB27B, DEFA1B, DEFA3, DEFA1, IZUMO1, CLIP4, OR4A47,
ASXL2, NR2C2, SNIP1, BBS10, NOC3L, SUGT1, PCDHGB5, ADGRE2, TOR3A, SERPINA2, ARL6IP5, CD226, ADARB1, RAB26, ASB12, CAPN7, LIN52, OR2AJ1, UBE2U, PROCR, WRAP53, SRGN, PATE4, TMPO, SGCG,
LRRC2, ADH1A, USP21, ID2, SF3B3, H2AC6, ELMOD2, TTLL1, F8, SH3BP5L, TAS2R30, PRPS1L1, PLN, OR9H1, OR2T12, KRTAP4-6, MDM2, SEMA6A, OR11H1, SLC9A7, XAGE2, OR11H12, MGME1, OR10G4, HTN3,
IL26, BCL9, VPS25, RNF19A, DCSTAMP, FAM24B, PELI3, PLPPR3, VHLL, SIRT4, EGFL7, EIF5AL1, PPT2, FSD1, ACSL3, GSTA3, NDFIP2, BDP1, WNK1, SUCLG2, EFCAB7, DCAF11, HPGD, ATP13A5, IFT56,
SLC8A1, BMP4, RIMBP2, TMEM182, NGRN, LGSN, SLC67A2, ENPP5, DDC, HIGD2A, CRNKL1, IGSF1, SLC31A2, TSLP, HEATR5B, OR51A4, ASB14, TNK1, TRIP4, ANGPT2, NOP16, STAT1, PCLAF, RBAK-RBAKDN, ZNF654,
LANCL3, NMS, DLGAP5, NDNF, RNASE13, TCTN2, COL22A1, XIAP, ZBED6, ZC3H11A, RPS21, KERA, TMEM154, TRIM77, NPEPL1, FXR1, CD53, FMN1, AGTR1, HSPB3, FBN2, MAGEA8, HTR3E, NXF1, CC2D2B,
ZNF492, SPANXN2, CHIA, TMEM140, ASB17, ATG2B, DEPTOR, GLP2R, GSG1L2, LMOD3, AQP9, DNAH17, CEP70, OR56B1, SGPP2, GPHN, LAMA2, HSPA9, VN1R4, CSMD2, MAP9, IFNA4, SLC18B1, SCN2B, NLRP2B,
DYNLT3, PTPN22, ACKR4, FBXW10, OR2T35, ACCSL, CAV1, CDC27, GNB5, ADRA2B, NOL6, INHBE, ZNF589, SOSTDC1, CHRNA1, CDRT4, LUC7L2, SUMO4, CABCOCO1, GDAP2, TREML2, BOD1L1, PBOV1, GPHB5, P2RX3,
SIL1, SMOX, NR2F1, STARD6, MRPL44, NKTR, ATF3, CCNT2, GABARAPL2, TF, THOP1, WDR70, PPP1R1C, PYROXD1, HAO1, PPP1R2C, CD300LG, PDHX, CASP2, AP4S1, IL12RB2, AWAT2, CKMT1A, CKMT1B, ARK2N,
DLX6, COPS5, RGPD5, CYP4B1, OSMR, OVCH2, MUC21, OR1N1, KLHDC9, RNF180, AARSD1, SLC9B2, TMX4, ZBED2, LCA5L, AMELX, OR4C6, PIGU, PDE12, H2BC18, KMO, ATP6V0A4, STATH, XRCC5, GRAP2,
SMC4, NAB1, KIR3DL1, DRC7, MRPS5, POLR3H, OR5P2, PCDHB10, IGIP, KIR2DS4, ATP1B2, TMEM14C, HEY2, OOSP4A, LGALS14, ZFP91, TRMU, LPXN, BRPF3, SAV1, HLF, FSBP, TAF10, PLPP6, TOGARAM1,
MAP2K5-DT, ERVV-1, SPEF1, LAIR1, RHOH, EIF3F, FOSL2, KLRC3, CHMP4C, CTAGE8, NCAM1, OR8K5, SLC22A9, CSNK2A2, OGN, SLC35A3, ATP5PB, MKRN2OS, NCKAP1L, NRAS, ARAF, TBC1D3I, FCGR2A, BTN2A2, ZWINT,
ACSM1, SPAG1, CA9, BRINP2, POLR2K, TLR7, GATA6, CWC25, ARMCX4, LYPLAL1, RNF215, IFIT1B, R3HCC1, RAB29, ATAD5, PAFAH1B1, SURF6, SLC38A1, PCYT1B, SSX4, IQCJ, SMARCA5, DPY19L3, ZNF225, OR10S1,
MDH1B, PLP1, FASTKD2, OR13F1, VCY1B, LMNTD1, GPR171, GNG11, TBC1D22B, TIRAP, PCDHB11, RMND5A, TBC1D8, CNOT11, RAB37, BEND2, ADSS2, TINAG, CYLC2, ARMCX1, OR2D2, KRTAP10-7, PCDHB14, KRT222, CORO7-PAM16,
FUT8, ATL1, PDGFD, PADI6, UCP2, TPD52L1, CFAP300, ADCY10, DDRGK1, OMP, OR13A1, DEDD, SBK3, DLGAP3, WBP2NL, NAT8, NIPAL1, TLL1, OR7G1, OR51I1, CA12, KIR2DL3, PCDHGA12, PCDHA7, THBS2,
ALPG, MOBP, GFM2, NSA2, PKIG, CBX3, NR2E3, PIN4, PRSS21, KRTAP4-5, OLFML2B, HLA-DRB1, MLH3, HNRNPA2B1, MINDY3, SNORC, TMEM108, WDR36, DNAJC5B, PWWP3B, INVS, ZNF793, CDPF1, CECR2, POPDC2,
OR4C16, PNKP, NLRP10, FKTN, NOD2, PRKCH, RARS2, ORC3, TTR, RARS1, IFTAP, SPICP3, GABRG1, OSCP1, RPS15A, MAT2B, DNTT, USP17L8, UQCRQ, TNFRSF13B, REP15, UNC5C, ZNF333, PACS2, CSRP1,
KDM5D, TRPC1, KIR3DL2, MOG, BPIFB2, MPLKIP, TSACC, GLRA1, GUCY2C, RNF103-CHMP3, NME9, XDH, KRTAP27-1, OR11H4, MYCBP, ATP6AP2, CDKN2C, CNTN5, AKNA, ALDH8A1, SEMA6D, KLHL8, ZNF765, YY2, TASL,
LRRIQ3, FPGT, ZNF30, OR13G1, F5, NPFFR2, TM4SF18, CYP3A5, CRYGA, KIAA0319, OR8D1, IL1R2, SPCS1, CFAP97D1, ZNF572, KRT40, SLC39A12, PRICKLE4, RPS27A, ADH6, TUBB6, IL17RD, PCDHGA4, ZNF350, SSX2B,
UGT2B10, MMRN1, RBPJ, TOGARAM2, YTHDF1, FOXD4L5, RAB34, MALRD1, FDX2, GDPD4, AK9, RAB5A, EFHB, CCDC169-SOHLH2, MESP2, SPNS1, TAAR1, SCGB2A1, NUGGC, SIN3A, CNTN6, OR8B12, EIF5, FGF13, RNF11,
NUB1, MEP1B, PRORP, GRB7, LAIR2, MRPL1, BHLHE41, KCNA2, IHO1, FGF7, ZC2HC1A, OR10C1, GPD1L, B3GLCT, OR51B6, DNPEP, HSD17B13, LYZL6, DEFB116, TRMO, HAX1, OR1E1

Gene list: FOXF2
forkhead box F2. FOXF2 encodes forkhead box F2, one of many human homologues of the Drosophila melanogaster transcription factor forkhead. FOXF2 is expressed in lung and placenta, and has been shown to transcriptionally activate several lung-specific genes. [provided by RefSeq, Jul 2008] (NCBI Entrez Gene Database, 2295)
Link: https://ncbi.nlm.nih.gov/gene/2295
